Disease: Osteoarthropathy, Primary Hypertrophic
Species: Homo sapiens
Database: DisGeNET, all sources
UMLS: C0029411
Class: Disease or Syndrome

Score 0.3 or more (2):
- HPGD (15-hydroxyprostaglandin dehydrogenase)
- SLCO2A1 (solute carrier organic anion transporter family member 2A1)

Score below 0.1, mostly text-mined (12):
- CBR1 (carbonyl reductase 1)
- BGLAP (bone gamma-carboxyglutamate protein)
- CTNNB1 (catenin beta 1)
- FN1 (fibronectin 1)
- GAST (gastrin)
- IL6 (interleukin 6)
- MT-CO2 (mitochondrially encoded cytochrome c oxidase II)
- SERPINE1 (serpin family E member 1)
- PTGS2 (prostaglandin-endoperoxide synthase 2)
- TNF (tumor necrosis factor)
- DKK1 (dickkopf Wnt signaling pathway inhibitor 1)
- MTCO2P12 (MT-CO2 pseudogene 12)
